# hsa-miR-514

Organism: Homo sapiens
Source: Harmonizome dataset TargetScan Predicted Nonconserved microRNA Targets
Set type: microRNA
Association: target gene-microRNA associations predicted using nonconserved miRNA seed sequences
Measurement: association by computational motif search

Genes (320):
ANKRD7, TIMD4, ZNF675, SPDYA, CD200R1, CENPC, HDAC9, AVIL, ANO7, TEP1, ETNPPL, PGM2, ADAM22, ZNF257, ABHD17B, TPM1, FZD1, TIGIT, PCCA, AMER3, BTBD1, NFIB, DPY19L2, CLGN, ADSS2,
GBP2, HIPK1, SUCLG2, SLC26A7, LPAR4, GAD2, PHYHIPL, MS4A3, CIAO2A, MATCAP2, CAPSL, UFL1, RBFOX3, TMLHE, DNASE2, SLC41A2, HELZ, DLK1, TRAPPC11, OR2L2, AMZ2, EFHC1, POF1B, NPVF, PTPRZ1,
MDH1B, NMNAT3, ZNF516, EGFR, TDRD6, HBS1L, NCOR1, SON, HSPBAP1, CLYBL, ITM2B, ZNF43, MEAK7, ZNF326, LOC100505549, ITCH, ING1, RNF19B, KCNJ6, AGBL2, LRIG3, MCTP1, CUL4A, STAM2, AGO4,
EFCAB12, RAPGEF6, ADGRG2, STXBP5L, FAM177A1, SLC12A3, B3GALNT1, RSU1, JAK1, TSHZ1, TEK, DYRK2, PSMA2, RAB28, SPRY4, METTL4, LINC03122, TSPAN12, SERPINE1, CELF5, GTF3C4, DHX36, ZNF614, SPRYD4, CEP63,
LCMT2, UPF3B, CDC14A, PAK1, TTPAL, PLCL1, EOLA1, SLC26A11, SCEL, ZNF667, VGLL3, SMC1B, CARD14, ADAT2, CPNE8, SLC39A14, TRIL, PYGL, ZNF365, DNAJB14, UTP14C, TMEM232, MAGI1, PPP2R2A, GULP1,
DCLK3, CEP43, SPATA31D3, FAM169A, DUSP6, SLC1A5, MYO1F, RFT1, ZNF182, MID1IP1, LOC100130451, CMTM8, LONRF3, TRMT13, NETO2, ATAD1, AIMP2, EIF4E3, ARHGAP31, TTN, SPTA1, H3-5, LMBRD2, ZNF607, IL26,
FLT1, BBIP1, NSG1, PGR, ARSB, APOLD1, SEMA6A, VCF2, GNLY, MAP3K13, CHST10, TAC1, IFNA8, TMEM126B, LAMTOR3, SIGLECL1, ZNF350, CFAP74, ZCCHC8, OR51E1, MVK, P2RX5, WASHC4, ANKRD34B, PPP4R3B,
GRIA2, GUF1, AMBN, MPRIP, EMILIN2, UCHL5, LRP2BP, NDNF, RABEP1, RAPH1, ZNF142, AK3, RELL1, PPP1R3A, WDR36, TMEM127, AMIGO2, DEXI, MYPN, ARL8A, NPFF, WDR35, COX7A1, CHUK, FRK,
SEMA3C, STARD7, VTA1, PCDHB6, MYO1B, CCNDBP1, ACADSB, POC1B-GALNT4, CARMIL1, KIAA0825, SEC31A, KISS1R, GALNT4, FAM168B, GIMAP4, FGFR1OP2, GPATCH2, UNC50, CDH22, SLC20A1, ANKRD30A, ANO5, MMACHC, PAK2, PPP1R12A,
ASB2, BEND7, ABI1, SLITRK4, EPHA2, STAT5B, KBTBD8, DYNC1LI2, SYNC, KLHL8, ARL14EPL, ZMIZ2, PTHLH, HSPA5, GPR26, SLC2A13, LYST, ZNF491, INSM2, B3GNT5, ZNF674, AGRN, RSPH4A, CDS1, SPATS2L,
C16orf82, SH3GLB1, DNAJC5B, VHL, ECHDC1, PKHD1, GATAD2A, STARD5, ZNF395, CENPN, CMSS1, SUCO, ZNF518A, CERT1, ADGRL4, PLEKHA8, LSM5, CEP57, USP37, RRP15, ZDHHC7, SKA1, IL13RA1, TMEM94, PDE3B,
PEAR1, LRRTM4, NPY5R, PTH2R, ZNF587B, AIDA, GSTA4, NEB, LRSAM1, ZNF696, SCN3A, PPP2CA, SUFU, MIA3, TBX3, SREK1IP1, SZT2, ZKSCAN2, RECK, GAB1, BTF3L4, CLLU1, EYA4, GRM8, FRAS1,
IDNK, DCAF4L2, ABCC9, PRKAR1B, MFAP3, LSMEM1, PHLDA1, SAMD9L, CSNK1G3, ATF1, NAPB, ANKRD13A, PHF6, NCAPD3, TRIM37, ERMN, LIG4, C20orf203, CEACAM1, PPP1R15B

Link: http://www.targetscan.org/cgi-bin/targetscan/vert_70/targetscan.cgi?mirg=hsa-miR-514
